GO term: monoacylglycerol catabolic process
Species: Rattus norvegicus
Database: Gene Ontology annotations
Description: The chemical reactions and pathways resulting in the breakdown of monoacylglycerol, any ester of glycerol in which any one of its hydroxyl groups has been acylated with a fatty acid, the other being non-esterified.
Identifier: GO:0052651
Synonyms: monoacylglycerol breakdown; monoacylglycerol catabolism; monoacylglycerol degradation
Parent terms: is a monoacylglycerol metabolic process; is a acylglycerol catabolic process
Aspect: biological process
Evidence codes: IBA biological aspect of ancestor; IDA direct assay; IEA electronic annotation; ISO sequence orthology; ISS sequence or structural similarity

Genes annotated directly (7):
- Faah (fatty acid amide hydrolase): involved in, IDA PMID:17649977
- Abhd16a (abhydrolase domain containing 16A, phospholipase): involved in, ISS; IBA; ISO
- Abhd12b (abhydrolase domain containing 12B): involved in, IBA
- Abhd6 (abhydrolase domain containing 6, acylglycerol lipase): involved in, ISS; ISO
- Abhd12 (abhydrolase domain containing 12, lysophospholipase): involved in, ISS; IBA; IEA; ISO
- Mgll (monoglyceride lipase): involved in, IDA PMID:17649977; IEA; ISO
- Abhd16b (abhydrolase domain containing 16B): involved in, IBA
